Transcription factor: ESRRB (estrogen related receptor beta)
Species: Homo sapiens
Database: ChEA3 tissue library, brain
Content: genes co-expressed with the factor in samples of this tissue

Co-expressed genes (300):
NCALD, SKOR2, AC016727.3, NNAT, LHX1, GMFB, RP11-484L7.1, USP8, EBF3, SPATA4, TUBB2B, SHOX, SBK1, DEFA8P, SLC60A2P1, GM2AP1, RPL10, DPYSL3, RP11-644F5.17, GPC2, SLC4A1, RP11-354K4.1, CFAP251, CHST12, CRYGC,
RP5-994D16.11, ZNF688, RGS16, NPM1P40, NKX1-1, PPM1N, LRRC69, PLD5, FADS3, PDGFA, SNX20, EBAG9P1, KAT7, PLXNA3, CRMP1, AC013410.2, PRRG3, SLC2A4, RP11-93O17.2, TFAP2B, GDPGP1, NMS, SYT14, MSR1, SCYL3,
RP11-38O23.4, RP13-93L13.2, MACC1, MAFF, ARHGAP33, SPG7, SPATA17, HOXA5, SCRT2, PRR23C, INA, PTGER3, TUBB3, NREP, CYP26B1, KCNJ2, GBP1P1, POU2F2, NEUROD2, APC2, NT5C1A, ZNF793, ZNF26, CYP3A5, GRIN2D,
PGM5P2, SCIN, PCDHB1, DPYSL5, CTD-2062F14.2, CTC-512J14.1, SPINK9, NTNG1, RSKR, PCDHGA10, RBM22P2, PPARA, RNF122, MAP6, PDZD7, MATCAP1, SKOR1, ROBO3, FEM1A, RPS15A, KCNJ3, ZBTB20, KCNJ15, SMPD3, LRTM1,
NEDD4L, RPSAP48, NALF2, KIF21B, CSAG3, AP000619.5, LIPH, RP5-928E24.4, ZNF557, FGF23, ANKRD62, BAP1, RP11-154D6.2, VASH2, CCDC170, PLPPR3, OSBPL6, NABP1, PCNX2, IMMTP1, CELF3, DNASE1, RPS6KA6, LRRFIP1P1, RP11-566F5.1,
SRGAP1, TAS1R3, TTC28, BIRC3, ZNG1C, FOXP1, TACC2, COX6B1P3, ATAD3C, AC000367.1, SPCS2P3, KASH5, NKX3-1, GRAMD4P3, HS3ST1, GDAP1L1, AVL9, VRK3, TRIM67, RP11-388M20.7, RP4-742C19.12, ZNF121, HMGB3P12, MARVELD2, SENP7,
NARF, ANKRD36P1, LRRC74A, SP100, EPC1, AUTS2, RPL39P18, ZMIZ1, CPT1C, RP11-552E4.2, TRIM41, TNFSF13B, COMP, METTL21A, APOBEC3D, RP11-324H7.1, NOG, AP1S3, MYO15A, PBX3, EPHB1, COX7B, RBFOX2, RP11-21G15.1, ZC3H8,
TSHZ2, MAB21L2, HNRNPDL, AC006509.7, SLCO1B1, IGLON5, OR5M12P, DCC, ARGLU1, GPR35, RIPOR2, IRF2BPL, RP11-179A10.2, SMARCA4, RP11-820K3.2, CD24, PAX2, RPL29, TLX3, RASAL2, DNAJB5, FOXP2, RP3-499B10.3, PDE11A, LMOD3,
SLC13A5, MAVS, BCDIN3D, HLA-DQA1, SLC29A4, RAB11FIP1, NSG1, NCAM1, GHR, TRIM73, ZNF652, TRMT112P2, CDIN1, WDR90, MRPL45P1, FAM124A, UBR1, ARK2C, SLC25A29, SLC25A45, SEMA6C, TFAP2A, SLC3A1, OR5BH1P, HSPE1P22,
ZNF333, B3GNT7, SH3BP2, NXPH4, RBM25, HNF4A, BTBD7P1, NHLH2, ME2, RP11-358L22.2, ISLR2, IL21R, FCN1, ZNHIT1, HCN3, PCDHA5, EXOC3L4, KLHDC9, RP1-81D8.5, ZNRF1, LUC7L3, PAX5, GPLD1, BACH2, PCMTD1P1,
DOT1L, ARHGEF26, RP11-876N24.1, MAST4, LMBR1L, RP11-628J14.1, IGLV3-4, STK3, RGMB, ZNF99, ANKRD26P3, RBP1, CYTH2, CDC42SE1, PLEKHG2, LYPD4, HNRNPA1P54, HOXB5, FLT1, RP11-665E10.3, KLHL35, DAND5, RBP7, ANKRD20A2P, ACTG1,
OR56B2, OR4C13, RP11-22B23.2, AC098592.7, MAB21L1, CACNG4, PKIA, MARCKSL1, IGKV2D-28, ANO8, STMN2, RPS4XP18, ZNF423, C16orf54, CD300E, MRPS17P1, ST8SIA2, FAM184B, ESPN, JPT1, DACH1, GPR85, LMX1B, PIP, RP3-481F12.1
